Organism: Mus musculus
Source: Mouse Genome Informatics, Mammalian Phenotype annotations of single-gene genotypes

Genes whose perturbation gives this phenotype (2):
- Mlxipl (MLX interacting protein-like): Mlxipl<tm1Kuy>/Mlxipl<tm1Kuy> PMID:29669261
- Stx2 (syntaxin 2): Stx2<tm1Dcru>/Stx2<tm1Dcru> PMID:16710473

Phenotype: increased colon length
increased length of the portion of the large intestine between the cecum and the rectum
Identifier: MP:0013955
Synonyms: long colon
Parent terms: is a abnormal colon morphology; is a increased large intestine length
